Organism: Xenopus laevis
Source: Alliance of Genome Resources disease annotations
Evidence codes: IEA electronic annotation

Associated genes (2):
- slc11a2.L (solute carrier family 11 member 2 L homeolog): implicated via orthology, IEA based on SLC11A2 (Hsa)
- slc11a2.S (solute carrier family 11 member 2 S homeolog): implicated via orthology, IEA based on SLC11A2 (Hsa)

Further genes annotated to more specific terms (10):
- alas2.L (5'-aminolevulinate synthase 2 L homeolog)
- alas2.S (5'-aminolevulinate synthase 2 S homeolog)
- gpx1.L (glutathione peroxidase 1 L homeolog)
- gpx1.S (glutathione peroxidase 1 S homeolog)
- gsr.L (glutathione reductase L homeolog)
- itga2.L (integrin subunit alpha 2 L homeolog)
- tf.L (transferrin L homeolog)
- tf.S (transferrin S homeolog)
- tnf.L (tumor necrosis factor L homeolog)
- tnf.S (tumor necrosis factor S homeolog)

Disease: hypochromic anemia
An anemia that is characterized by a decrease in the ratio of the weight of hemoglobin to the volume of the erythrocyte. As a result, the red cells have an area of central pallor which is increased in size. The leading cause is iron deficiency.
Identifier: DOID:11759
Synonyms: chloroses; chlorosis; hypochromic anemias
Parent terms: is a anemia
Child terms with annotated genes: hypochromic microcytic anemia (10)
